Gene set: Negative epigenetic regulation of rRNA expression
Species: Homo sapiens
Database: Harmonizome dataset Reactome Pathways 2024
Link: https://reactome.org/PathwayBrowser/#/R-HSA-5250941
Set type: pathway
Association: protein-pathway associations from curated pathways
Measurement: association by literature curation

Genes (77):
ARID4B, BAZ2A, CCNH, CDK7, DNMT1, DNMT3B, ERCC2, ERCC3, GTF2H1, GTF2H2, GTF2H3, GTF2H4, GTF2H5, H2AB1, H2AC14, H2AC18, H2AC20, H2AC4, H2AC6, H2AC7, H2AJ, H2AX, H2AZ2, H2BC1, H2BC11,
H2BC12, H2BC12L, H2BC13, H2BC14, H2BC15, H2BC17, H2BC21, H2BC26, H2BC3, H2BC4, H2BC5, H2BC9, H3-3A, H3C15, H3C8, H4C1, HDAC1, HDAC2, MBD2, MNAT1, POLR1A, POLR1B, POLR1C, POLR1D, POLR1E,
POLR1F, POLR1G, POLR1H, POLR2E, POLR2F, POLR2H, POLR2K, POLR2L, RRP8, SAP130, SAP18, SAP30, SAP30BP, SAP30L, SIN3A, SIN3B, SIRT1, SMARCA5, SUDS3, SUV39H1, TAF1A, TAF1B, TAF1C, TAF1D, TBP,
TTF1, UBTF
